protein xylosyltransferase activity
Xenopus tropicalis, Gene Ontology annotations

Catalysis of the transfer of a beta-D-xylosyl residue from UDP-D-xylose to the serine hydroxyl group of an acceptor protein substrate.

Identifier: GO:0030158
Synonyms: peptide O-xylosyltransferase activity
Parent terms: is a UDP-xylosyltransferase activity; is a catalytic activity, acting on a protein
Aspect: molecular function
Evidence codes: IBA biological aspect of ancestor; IEA electronic annotation

Genes annotated directly (4):
- poglut3 (protein O-glucosyltransferase 3): enables, IEA
- xylt1 (xylosyltransferase I): enables, IEA; IBA
- poglut1 (protein O-glucosyltransferase 1): enables, IEA
- xylt2 (xylosyltransferase II): enables, IEA; IBA
